# Reticular fibroblast, Skin

Organism: Homo sapiens
Source: CellMarker 2.0
Tissue: Skin
Condition: normal

Marker genes (9):
- MGP (matrix Gla protein): experiment (PMID 30179601)
- COL11A1 (collagen type XI alpha 1 chain): experiment (PMID 30179601)
- CNN1 (calponin 1): experiment (PMID 30179601)
- CD36 (CD36 molecule (CD36 blood group)): experiment (PMID 30179601)
- ELN (elastin): experiment (PMID 32763913)
- ACTA2 (actin alpha 2, smooth muscle): experiment (PMID 30179601)
- MGP35: experiment (PMID 35013299)
- PPARγ: experiment (PMID 30179601)
- MFAP5 (microfibril associated protein 5): experiment (PMID 32763913)

Papers: Lineage Identity and Location within the Dermis Determine the Function of Papillary and Reticular Fibroblasts in Human Skin. The Journal of investigative dermatology 2019 (PMID 30179601) | Integrated Skin Transcriptomics and Serum Multiplex Assays Reveal Novel Mechanisms of Wound Healing in Diabetic Foot Ulcers. Diabetes 2020 (PMID 32763913) | Single cell transcriptomic landscape of diabetic foot ulcers. Nature communications 2022 (PMID 35013299)
